# pyrimidine nucleotide import into mitochondrion

Organism: Mus musculus
Source: Gene Ontology annotations
Aspect: biological process
Evidence codes: IBA biological aspect of ancestor; IEA electronic annotation; IMP mutant phenotype; ISO sequence orthology; ISS sequence or structural similarity

The process in which a pyrimidine nucleotide is transported across the mitochondrial inner membrane, into the mitochondrial matrix.

Genes annotated directly (2):
- Slc25a36 (solute carrier family 25, member 36): involved in, ISS; IBA; IEA; ISO
- Slc25a33 (solute carrier family 25, member 33): involved in, IMP PMID:17596519; ISS; IBA; IEA; 1 more

Identifier: GO:1990519
Synonyms: mitochondrial pyrimidine nucleotide import
Parent terms: is a pyrimidine nucleotide transport; is a pyrimidine-containing compound transmembrane transport; is a nucleotide transmembrane transport
